Retinal Pigment Epithelial Detachment
Homo sapiens, Harmonizome dataset DisGeNET Gene-Disease Associations

Link: https://www.disgenet.org/browser/0/1/0/C0339546
Set type: disease
Association: gene-disease associations curated from genetic association studies
Measurement: genetic association by data aggregation from genome-wide association and other genetic association studies

Genes (17):
APAF1, ARMS2, PRKCQ, CASP9, OCA2, HP, PLXNA2, VEGFA, AIFM1, CASP3, CRB1, IFNA2, CFH, SLC2A1, PEA15, COL2A1, ABCA4
